Organism: Rattus norvegicus
Source: Gene Ontology annotations
Aspect: cellular component
Evidence codes: IBA biological aspect of ancestor; IDA direct assay; IEA electronic annotation; ISO sequence orthology; ISS sequence or structural similarity

Genes annotated directly (34):
- Apc (APC regulator of WNT signaling pathway): located in, IDA PMID:18042042
- Gys2 (glycogen synthase 2): located in, IDA PMID:11415431; IDA PMID:9003423
- Eno1 (enolase 1): located in, IDA PMID:19433310; ISO
- Lamc2 (laminin subunit gamma 2): located in, IDA PMID:16409251
- Itgb4 (integrin subunit beta 4): located in, IDA PMID:16409251
- Flna (filamin A): located in, IDA PMID:22872576
- Pnma5 (PNMA family member 5): is active in, ISO
- Cnp (2',3'-cyclic nucleotide 3' phosphodiesterase): is active in, IDA PMID:16103231
- Anxa2 (annexin A2): located in, IDA PMID:19193640
- Myl12b (myosin light chain 12B): located in, ISS; ISO
- Wdpcp: colocalizes with, ISS
- Hnrnpk (heterogeneous nuclear ribonucleoprotein K): located in, IDA PMID:16518874
- Daxx (death-domain associated protein): located in, IDA PMID:12786973
- Ctnnb1 (catenin beta 1): located in, ISS; ISO
- Arhgef9 (Cdc42 guanine nucleotide exchange factor 9): located in, IDA PMID:10607391
- Drd4 (dopamine receptor D4): located in, IDA PMID:10898094
- Frmpd1 (FERM and PDZ domain containing 1): colocalizes with, IBA; IEA | located in, ISO
- Traf2 (Tnf receptor-associated factor 2): located in, IDA PMID:12786973
- Ctsz (cathepsin Z): located in, IDA PMID:19433310; IEA; ISO
- Osr1 (odd-skipped related transcription factor 1): located in, IDA (part of brain; part of lens of camera-type eye; part of lens cortex; part of lens fiber cell; part of lens of camera-type eye) PMID:25515571
- Map2k1 (mitogen activated protein kinase kinase 1): located in, IDA PMID:16272159; IEA
- Grb2 (growth factor receptor bound protein 2): is active in, ISO
- Bsn (bassoon (presynaptic cytomatrix protein)): located in, IDA (part of insect embryonic brain; adjacent to synaptic membrane) PMID:19380881
- Fam110c (family with sequence similarity 110, member C): is active in, IBA | located in, ISS; ISO
- Cobl (cordon-bleu WH2 repeat protein): located in, IDA PMID:21725280; IEA; ISO
- Gck (glucokinase): located in, IDA PMID:12369705
- Akt2 (AKT serine/threonine kinase 2): located in, ISS; ISO
- Insc (INSC, spindle orientation adaptor protein): colocalizes with, IEA | located in, IEA; ISO
- Map2k2 (mitogen activated protein kinase kinase 2): located in, IDA PMID:16272159; IEA
- Stk39 (serine threonine kinase 39): located in, IDA (part of lens of camera-type eye; part of epithelium of lens; part of lens fiber cell; part of brain; part of lens of camera-type eye) PMID:25515571
- Ccn2 (cellular communication network factor 2): located in, IDA PMID:19359517
- Gab1 (GRB2-associated binding protein 1): is active in, ISO
- Eno2 (enolase 2): located in, IDA PMID:19433310
- Ptk2b (protein tyrosine kinase 2 beta): located in, IDA PMID:17127746; IEA

Genes annotated directly: located in, IEA; ISO (37):
- Psen1 (presenilin 1)
- C2cd5 (C2 calcium-dependent domain containing 5)
- Clasp2 (cytoplasmic linker associated protein 2)
- Kdf1 (keratinocyte differentiation factor 1)
- Hip1r (huntingtin interacting protein 1 related)
- Add3 (adducin 3)
- Fgfr2 (fibroblast growth factor receptor 2)
- Cep85 (centrosomal protein 85)
- Hmcn2 (hemicentin 2)
- Kcnc3 (potassium voltage-gated channel subfamily C member 3)
- Arf6 (ARF GTPase 6)
- Fgb (fibrinogen beta chain)
- Ppfibp1 (PPFIB scaffold protein 1)
- Prkd1 (protein kinase D1)
- Hmcn1 (hemicentin 1)
- Cd302 (CD302 molecule)
- Actr1a (actin related protein 1A)
- Cttn (cortactin)
- Or2c1 (olfactory receptor family 2 subfamily C member 1)
- Numa1 (nuclear mitotic apparatus protein 1)
- Septin5 (septin 5)
- Arfip2 (ARF interacting protein 2)
- Cnksr1 (connector enhancer of kinase suppressor of Ras 1)
- Epb41l2 (erythrocyte membrane protein band 4.1-like 2)
- Ppfia1 (PPFI scaffold protein A1)
- Phldb2 (pleckstrin homology-like domain, family B, member 2)
- Spink5 (serine peptidase inhibitor, Kazal type 5)
- Melk (maternal embryonic leucine zipper kinase)
- Itch (itchy E3 ubiquitin protein ligase)
- Fmn2 (formin 2)
- Col10a1 (collagen type X alpha 1 chain)
- Pafah1b1 (platelet-activating factor acetylhydrolase 1b, regulatory subunit 1)
- Agtrap (angiotensin II receptor-associated protein)
- Crip2 (cysteine-rich protein 2)
- Snca (synuclein alpha)
- Stox1 (storkhead box 1)
- Epb41 (erythrocyte membrane protein band 4.1)

Genes annotated directly: located in, IEA (51):
Hax1, Myo1d, Bfsp1, Arhgap19, Bin2, Arc, Trip10, Cobll1, Fnbp1, Epn3, Coro1a, Pxn, Nsmf, Cttnbp2, Ilk, Fscn1, Fignl2, Ric8b, Ezr, Lasp1, Septin2, Ric8a, Iqgap1, Myl9, Glrx3,
Ptk2, Fgf1, Astn2, Rai14, Arhgef7, Bfsp2, Mpp7, Sptb, Sptbn2, Dbn1, Fnbp1l, Dctn4, Fer, Septin4, Myo1c, Spta1, Csnk1g2, Sptan1, Grk4, Nedd9, Dst, Kif21a, Nrbp1, Traf6, Myo10,
Clic5

Genes annotated directly: is active in, IBA | located in, ISO (4):
- Actr2 (actin related protein 2)
- Gpsm1 (G-protein signaling modulator 1)
- Pard6a
- Spire1 (spire-type actin nucleation factor 1)

Genes annotated directly: is active in, IBA (9):
- Dync1h1 (dynein cytoplasmic 1 heavy chain 1)
- Iqgap3 (IQ motif containing GTPase activating protein 3)
- Clip1 (CAP-GLY domain containing linker protein 1)
- Pfn4 (profilin family, member 4)
- Ect2
- Iqgap2 (IQ motif containing GTPase activating protein 2)
- Kiaa1614 (KIAA1614 homolog)
- Clip3 (CAP-GLY domain containing linker protein 3)
- Clip2 (CAP-GLY domain containing linker protein 2)

Genes annotated directly: located in, ISO (35):
- Anln (anillin, actin binding protein)
- Arhgap32 (Rho GTPase activating protein 32)
- Axin1 (axin 1)
- Cav1 (caveolin 1)
- Clasp1 (cytoplasmic linker associated protein 1)
- Dnm2 (dynamin 2)
- Fam110a (family with sequence similarity 110, member A)
- Fga (fibrinogen alpha chain)
- Fgg (fibrinogen gamma chain)
- Gad1 (glutamate decarboxylase 1)
- Gipc1 (GIPC PDZ domain containing family, member 1)
- Gpsm2 (G-protein signaling modulator 2)
- Grm7 (glutamate metabotropic receptor 7)
- Itpr2 (inositol 1,4,5-trisphosphate receptor, type 2)
- Kank1 (KN motif and ankyrin repeat domains 1)
- Marcks (myristoylated alanine rich protein kinase C substrate)
- Myh10 (myosin heavy chain 10)
- Myo6 (myosin VI)
- Ndfip1 (Nedd4 family interacting protein 1)
- Nedd4 (NEDD4 E3 ubiquitin protein ligase)
- Nlrp5 (NLR family, pyrin domain containing 5)
- Nucleolin (nucleolin multifunctional protein)
- Ooep (oocyte expressed protein)
- Pfn1 (profilin 1)
- Pla2g4c (phospholipase A2 group IVC)
- Prkcz (protein kinase C, zeta)
- Rac1 (Rac family small GTPase 1)
- Ryr1 (ryanodine receptor 1)
- Septin7 (septin 7)
- Shroom2 (shroom family member 2)
- Snap25 (synaptosome associated protein 25)
- Tcl1a (Tcl1 family Akt coactivator A)
- Tle6 (TLE family member 6, subcortical maternal complex member)
- Tsc1 (TSC complex subunit 1)
- Usp2 (ubiquitin specific peptidase 2)

Genes annotated directly: is active in, IBA | located in, IEA; ISO (5):
Ermn Pard6b Cytip Pard3 Spire2

Genes annotated directly: located in, ISS; IEA; ISO (10):
Akap13, Dbnl, Dctn1, Eps8, Gnai1, Khdc3, Mkln1, Myh9, Myo9b, Rhoa

Further genes annotated to more specific terms (160):
Septin9, Flot2, Stxbp1, Capza1, Exoc6, Wdr1, Cap1, Slc2a1, Mlph, Exoc3l4, Tchp, Epb42, Nf2, Fabp2, Actb, Piezo2, Erc2, Maea, Rims2, Actn3, Tmc2, Actn4, Myh2, Sapcd2, Septin6,
Capzb, Misp, Actn1, Cotl1, Wasl, Lancl2, Exoc5, Tmod1, Stimate, Ctnnd1, Plekhh2, Med28, Nr3c2, Fabp1, Dlg4, Dmtn, Septin8, Inpp5d, Tnfaip2, Septin14, Cdh1, Slc4a1, Ppp1r9b, Pls1, Rims3,
Washc1, Rtkn, LOC102550225, Septin1, Arpc5, Dlc1, Ank1, Cldn5, Scnn1a, Gucy1b1, Mapre1, Dstn, Emd, Exoc4, Tpm3, Calb1, Iqsec2, Triobp, Pjvk, Myzap, Ctnna2, Sptbn1, Erc1, Nos2, Exoc3l1,
Rab10, Ppfia3, Hcls1, LOC134483113, Arpc5l, Cfl1, Trpv4, Fchsd1, Pvalb, Calb2, Rdx, Ppp1r9a, Eef1a1, Myo1a, Sptbn5, Mpp1, Septin3, Myo5b, Sh3bp1, Sele, Mtss2, Llgl1, Myo1f, Exoc2, Myadm,
Stim1, Anlnl1, Piezo1, Septin12, Shroom4, Gsn, Septin7-ps5, Exoc3, Hfe, 4933400A11Rik, Asph, Gmfb, Tmem201, Ctbp1, Myo1e, Gypc, Osbpl2, Samd14, Pde4dip, Septin11, Cdh2, Cald1, Myrip, Exoc3l2, Rimbp2,
Exoc7, Utrn, Mark2, Prkcb, Actn2, Pdlim2, Capza2, Capza3, Pick1, Grip1, Osbpl8, Trpc4, Kncn, Pclo, Cib2, Flot1, Shroom1, Exoc8, Rims1, Septin10, C2cd2l, Ocm, LOC134483166, Exoc1, Tpm4,
Krt19, Phldb1, Rapgef3, Gmfg, Vcl, Hamp, Snx9, Sptbn4, Ctbp2, Pstpip1

GO term: cell cortex
The region of a cell that lies just beneath the plasma membrane and often, but not always, contains a network of actin filaments and associated proteins.
Identifier: GO:0005938
Parent terms: is a cytoplasm; part of cell periphery
Child terms with annotated genes: exocyst (18); septin ring (13); cortical cytoskeleton (124); septin complex (17); cortical endoplasmic reticulum (7); cell cortex region (41)
